Organism: Drosophila melanogaster
Source: FlyEnrichr library GO Biological Process 2018
Set type: genes annotated to a Gene Ontology biological process

Genes (131):
Acf, al, alien, aop, arx, Asx, B-H1, Bin1, bowl, C15, cas, CG12071, CG12384, CG13287, CG1602, CG17328, CG17806, CG1894, CG32767, CG6254, CG6843, CG7691, CG8677, Chi, chm,
cic, CoRest, crol, cry, CtBP, CTCF, d4, dl, dpn, drm, Dsp1, dsx, e(y)3, E(z), E2f2, ebi, EcR, edl, Eip78C, Elba2, emc, en, enok, erm, esg,
Fer3, foxo, fs(1)h, gcl, gro, Gsc, Gug, hb, HDAC1, Hmx, hry, Hsf, Ino80, insv, Iswi, Kdm4A, Kdm4B, kis, kni, knrl, Kr, L, Lim1, lolal, mael,
MBD-like, MESR4, Mi-2, mof, NC2alpha, NC2beta, Nf-YC, nanos, nvy, odd, Optix, Ote, ovo, pan, Pc, Pcl, per, pgc, ph-d, ph-p, pho, pnr, pum, rhea, rn,
run, salm, Scm, sd, Sin3A, Six4, Smr, sna, so, sob, Sox102F, Sox15, spn-E, Ssb-c31a, stwl, Su(H), su(Hw), su(sable), Su(var)205, Su(z)12, sug, tey, Tgi, tin, Tip60,
Trl, tsh, tth, ttk, usp, zld

Gene list: negative regulation of nucleic acid-templated transcription (GO:1903507)
